Organism: Homo sapiens
Source: ChEA3 tissue library, innate immunity
Content: genes co-expressed with the factor in samples of this tissue

Co-expressed genes (300):
EGR1, EGR4, RP11-427E4.1, TRIB1, NR4A1, GLULP6, KDM6B, SLC28A1, CABLES1, ADGRG3, FGL1, NTF6G, USP36, SEMA3F, BTG2, MBD6, GP6, MTRNR2L4, EGR2, ISL2, ATXN2L, S1PR3, AC021876.4, OGFOD1P1, SYF2P2,
AC009065.1, CA4, RP11-677N16.1, MCTP2, RP1-85D24.3, ERF, H2BP2, CNOT3, HNRNPA1P68, CBARP, BRD4, TMC8, LDLR, ZBTB7A, RYR1, FBRS, RP11-802O23.4, KLF10, ADNP2, RP11-214J9.1, TMEM88, CEND1P1, CHAC1, FBRSL1, FGFRL1,
HBEGF, RP11-354B3.1, KMT2D, MMRN2, PYGL, AL365181.1, TRIB3, ABC13-47488600E17.1, RP11-365D9.1, PPAN-P2RY11, HIVEP3, SUMO2P17, SMIM43, RPS26P11, FOSL1, RP11-792A8.1, RDH13, MTRNR2L6, RNF44, MARK2P17, POM121, FAM53C, KMT2B, PTP4A2P2, MEF2D,
RP11-384K6.6, IGF2BP3, SETD1A, CH17-264B6.3, CCDC163, RP11-274B21.2, FRG2FP, MNT, SH3BP2, RP11-759F5.1, SUMO2P14, RP11-288K12.1, SAMD4B, CREBBP, RP11-392A14.9, RP11-395L14.13, CICP16, POLE, PER2, FAM193A, GTF2IP12, LIN28B, PCDH12, EGFL7, KRTAP4-4,
PPRC1, H2BP1, UBALD1, REXO1, HCFC1, MPZ, PPP1R10, MAFF, ATG2A, AL589743.1, RP11-96J15.1, PRR22, DPH1, SF3A2, EP300, RP11-206L10.2, MPO, RFX1, NFKBID, BANF1P1, RP11-259G18.2, FBXL13, DOT1L, RP11-317B3.2, AC141586.5,
ADGB, SPATA8, LA16C-431H6.6, CITED2, VPS37B, FAM157A, POM121C, QTGAL, MAP2K7, SUPT6H, SRCAP, RP11-1259L22.2, RASGEF1C, GCNT7, PMS2P3, MTATP6P1, MED12, B3GNT5, MTCO3P19, WASH7P, KRTAP4-16, NTNG2, SFSWAP, KCND1, GATAD2A,
CIC, OR7E94P, RP11-382A18.3, CYP24A1, PVRIG2P, NPIPB5, MTND4P32, CLCA2, TUT7, LYVE1, RP11-259G18.3, NEIL3, VGF, RBPJ, CCNK, UBAP2, RPL28, ANKRD33, PTP4A3, ADGRB1, CHERP, CDH24, CEMIP2, SPDYE5, RP13-672B3.5,
SEC16A, PLCXD1, TMEM158, PRRC2A, SP2, LRP5L, JUN, AK3P5, PITX1, MT-ND1, ANKRD18DP, CH25H, ATF4, SLC7A1, AC073135.3, FP325331.1, DHX34, OLIG2, RAD23A, RP11-392E22.9, GARS1, MYC, CLCA1, U2AF2, SAMD10,
IER2, ATG4B, TAF1D, RP5-1073F15.1, GTF2IP20, CTB-75G16.1, ZNF646, RCOR1, SF1, BRD2, LENG8, C17orf107, IRS2, DIAPH2, NBEAL1, MIDN, FOXP4, RBMS2P1, RARA, ELANE, TIMP1, AC006116.20, IGF2BP1, DUXAP9, KLF3P1,
KCNJ13, PLEKHM1P1, DNAH1, RP11-793H13.12, RRN3P2, ZNF236, RP11-49K24.9, RP1-315G1.1, ALG1L13P, DDX39B, INTS6L, TXLNG, HNRNPA1P49, DAZAP1, RP11-309L24.6, CTD-2396E7.7, SLC12A6, SPEN, TMIGD3, KNOP1P4, CDKN2A, RP1-37E16.12, ZNF335, HNRNPA1P76, NTSR1,
SF3B4, JARID2, SCAF8, RUNX1, NFIC, CSF1, ANKRD9, PTX4, LRIF1, UBALD2, GTF2IP13, FAM169BP, NAB2, MTCO1P28, EPS15, CTD-2369P2.12, LIF, SRRM5, SERTAD4BP, DBF4B, NECAP1, RP11-291L22.9, P2RX1, ZNF121, ORM2,
OTUD1, PLEKHA1, EPX, SOD1P3, ADM2, JUNB, BAG6, RP11-397P13.6, RP11-39E3.5, SCAF4, CARD8, AC009302.2, RP4-591B8.2, RP11-472I20.6, PHF12, FOSL1P1, RP11-59H1.1, TSNARE1, RP3-522J7.5, PMS2P10, ADM5, ADCY4, CCDC88C, RP11-872D17.8, ECD

Transcription factor: EGR3 (early growth response 3)
